Organism: Sus scrofa
Source: Gene Ontology annotations
Aspect: molecular function
Evidence codes: IBA biological aspect of ancestor

Genes annotated directly (1):
- MSH3 (mutS homolog 3): contributes to, IBA

Further genes annotated to more specific terms (3):
- PMS2 (PMS1 homolog 2, mismatch repair system component)
- MSH6 (mutS homolog 6)
- MSH2 (mutS homolog 2)

GO term: DNA insertion or deletion binding
Binding to a double-stranded DNA region containing an insertion or a deletion.
Identifier: GO:0032135
Synonyms: insertion binding
Parent terms: is a mismatched DNA binding
Child terms with annotated genes: single base insertion or deletion binding (4); dinucleotide insertion or deletion binding (2)
